Organism: Homo sapiens
Source: Human Phenotype Ontology gene annotations

Genes with this phenotype in their diseases (17):
- APOB (apolipoprotein B): hypercholesterolemia, autosomal dominant, type B (OMIM:144010)
- ALDH18A1 (aldehyde dehydrogenase 18 family member A1): ALDH18A1-related de Barsy syndrome (OMIM:219150)
- PCSK9 (proprotein convertase subtilisin/kexin type 9): hypercholesterolemia, autosomal dominant, 3 (OMIM:603776)
- KERA (keratocan): cornea plana 2 (OMIM:217300)
- EPHX2 (epoxide hydrolase 2): hypercholesterolemia, familial, 1 (OMIM:143890)
- APOA1 (apolipoprotein A1): hypoalphalipoproteinemia, primary, 2 (OMIM:618463, 1/5)
- GHR (growth hormone receptor): hypercholesterolemia, familial, 1 (OMIM:143890)
- SLC29A3 (solute carrier family 29 member 3): H syndrome (OMIM:602782, 4/10); H syndrome (ORPHA:168569, occasional)
- LCAT (lecithin-cholesterol acyltransferase): Norum disease (OMIM:245900, 1/1)
- APOE (apolipoprotein E): Dysbetalipoproteinemia (ORPHA:412, frequent)
- LIPC (lipase C, hepatic type): hyperlipidemia due to hepatic triglyceride lipase deficiency (OMIM:614025, 1/2)
- UBIAD1 (UbiA prenyltransferase domain containing 1): Schnyder corneal dystrophy (OMIM:121800)
- LDLR (low density lipoprotein receptor): hypercholesterolemia, familial, 1 (OMIM:143890)
- ABCG8 (ATP binding cassette subfamily G member 8): sitosterolemia 1 (OMIM:210250, 1/1)
- CHRDL1 (chordin like 1): isolated congenital megalocornea (OMIM:309300, 10/16)
- PPP1R17 (protein phosphatase 1 regulatory subunit 17): hypercholesterolemia, familial, 1 (OMIM:143890)
- APOA2 (apolipoprotein A2): hypercholesterolemia, familial, 1 (OMIM:143890)

Phenotype: Corneal arcus
A hazy, grayish-white ring about 2 mm in width located close to but separated from the limbus (the corneoscleral junction). Corneal arcus generally occurs bilaterally, and is related to lipid deposition in the cornea. Corneal arcus can occur in elderly persons as a part of the aging process but may be associated with hypercholesterolemia in people under the age of 50 years.
Identifier: HP:0001084
Synonyms: Anterior embryotoxon; Arcus lipoidis; Arcus senilis; Corneal annulus; Gerontoxon
Parent terms: is a Peripheral opacification of the cornea
